LINC00519 (long independently transcribed non-coding RNA 519)
Homo sapiens, LncTarD

Positively regulated targets (1):
- YAP1 (Yes1 associated transcriptional regulator): Lung squamous cell carcinoma, ceRNA(miR-450b-5p), cell proliferation(+);cell migration(+);cell invasion(+);cell growth(+);apoptosis process(-); PMID 32297697
